GO term: tRNA-guanine transglycosylase complex
Species: Gallus gallus
Database: Gene Ontology annotations
Description: A protein complex that catalyzes the base-exchange of a guanine residue with queuine at the wobble position of the anticodon of tRNAs. The eukaryotic tRNA-guanine transglycosylase exists as a heterodimer of a catalytic subunit (QTRT1 in humans) and an accessory subunit (QTRT2 in humans), whereas the bacterial enzyme is homodimeric.
Identifier: GO:0120507
Synonyms: queuine tRNA-ribosyltransferase complex; TGT
Parent terms: is a transferase complex
Aspect: cellular component
Evidence codes: IEA electronic annotation

Genes annotated directly (1):
- QTRT2 (queuine tRNA-ribosyltransferase accessory subunit 2): part of, IEA
